# PMC8020666-pnas.2015855118.sd09.xlsx-LPS 4 Macaque DRSG lowerRes-Ensemble Gene Id IRF6

Organism: Homo sapiens
Source: Enrichr library Rummagene transcription factors
Set type: gene sets mined from supplementary tables of open-access papers
Resource: https://rummagene.com/

Genes (51):
- ABAT (4-aminobutyrate aminotransferase)
- ADGRE1 (adhesion G protein-coupled receptor E1)
- ANXA9 (annexin A9)
- ARHGAP1 (Rho GTPase activating protein 1)
- ARHGAP29 (Rho GTPase activating protein 29)
- ATP6V0A1 (ATPase H+ transporting V0 subunit a1)
- CHAC2 (ChaC glutathione specific gamma-glutamylcyclotransferase 2)
- CORO2A (coronin 2A)
- CYB5R2 (cytochrome b5 reductase 2)
- DEF8 (differentially expressed in FDCP 8 homolog)
- DOP1B (DOP1 leucine zipper like protein B)
- EGLN1 (egl-9 family hypoxia inducible factor 1)
- ELOVL7 (ELOVL fatty acid elongase 7)
- FAM114A1 (family with sequence similarity 114 member A1)
- FNDC11 (fibronectin type III domain containing 11)
- GTPBP1 (GTP binding protein 1)
- HRH2 (histamine receptor H2)
- IDO1 (indoleamine 2,3-dioxygenase 1)
- IL12RB2 (interleukin 12 receptor subunit beta 2)
- IL6R (interleukin 6 receptor)
- LIPM (lipase family member M)
- LMBRD1 (LMBR1 domain containing 1)
- MACIR (macrophage immunometabolism regulator)
- MINDY1 (MINDY lysine 48 deubiquitinase 1)
- MN1 (MN1 proto-oncogene, transcriptional regulator)
- MS4A7 (membrane spanning 4-domains A7)
- NAMPT (nicotinamide phosphoribosyltransferase)
- NDST1 (N-deacetylase and N-sulfotransferase 1)
- NHSL2 (NHS like 2)
- NPHP1 (nephrocystin 1)
- NUP50 (nucleoporin 50)
- PNPLA8 (patatin like domain 8, phospholipase A2)
- RUNDC1 (RUN domain containing 1)
- SAT1 (spermidine/spermine N1-acetyltransferase 1)
- SDC4 (syndecan 4)
- SEMA6B (semaphorin 6B)
- SFXN5 (sideroflexin 5)
- SLC48A1 (solute carrier family 48 member 1)
- SLC8B1 (solute carrier family 8 member B1)
- SLC9A1 (solute carrier family 9 member A1)
- SPOPL (speckle type BTB/POZ protein like)
- SSH1 (slingshot protein phosphatase 1)
- STAT4 (signal transducer and activator of transcription 4)
- SWT1 (SWT1 RNA endoribonuclease homolog)
- TESK2 (testis associated actin remodelling kinase 2)
- TJP2 (tight junction protein 2)
- TMCC3 (transmembrane and coiled-coil domain family 3)
- TMEM126B (transmembrane protein 126B)
- TTLL10 (tubulin tyrosine ligase like 10)
- XBP1 (X-box binding protein 1)
- ZCCHC24 (zinc finger CCHC-type containing 24)

Study: PMC8020666
